Organism: Xenopus tropicalis
Source: Alliance of Genome Resources disease annotations
Evidence codes: IEA electronic annotation

Associated genes (2):
- sh3tc2 (SH3 domain and tetratricopeptide repeats 2): implicated via orthology, IEA based on SH3TC2 (Hsa)
- gal.2 (galanin prepropeptide, gene 2): marker via orthology, IEA based on Gal (Rno)

Further genes annotated to more specific terms (143):
- abcc9 (ATP binding cassette subfamily C member 9)
- agt (angiotensinogen)
- akap12 (A-kinase anchoring protein 12)
- amigo3 (adhesion molecule with Ig-like domain 3)
- apoa1 (apolipoprotein A-I)
- apoe (apolipoprotein E)
- bag1 (BAG cochaperone 1)
- bdkrb2 (bradykinin receptor B2)
- bdnf (brain-derived neurotrophic factor)
- bloc1s2 (biogenesis of lysosomal organelles complex-1, subunit 2)
- c3 (complement C3)
- ca3 (carbonic anhydrase III)
- cacna1h (calcium channel, voltage-dependent, T type, alpha 1H subunit)
- cacna1i (calcium channel, voltage-dependent, T type, alpha 1I subunit)
- capn1 (calpain 1, (mu/I) large subunit)
- capn2 (calpain 2)
- casp1 (caspase 1)
- casp10 (caspase 10)
- casp3.2 (caspase 3, gene 2)
- casp7 (caspase 7)
- casp8 (caspase 8)
- cat (catalase, gene 1)
- cat.2 (catalase, gene 2)
- cat.3 (catalase, gene 3)
- cav1 (caveolin 1)
- ccl5 (chemokine (C-C motif) ligand 5)
- cdkn1b (cyclin-dependent kinase inhibitor 1B (p27, Kip1))
- cers2 (ceramide synthase 2)
- cnr2 (cannabinoid receptor 2)
- comp (cartilage oligomeric matrix protein)
- crcp (CGRP receptor component)
- creb1 (cAMP responsive element binding protein 1)
- crh (corticotropin releasing hormone)
- crh.2 (corticotropin releasing hormone gene 2)
- crlf2 (cytokine receptor like factor 2)
- cyp11a1 (cytochrome P450 family 11 subfamily A member 1)
- cyp17a1 (cytochrome P450 family 17 subfamily A member 1)
- dbn1 (drebrin 1)
- egfr (epidermal growth factor receptor)
- elavl4 (ELAV like neuron-specific RNA binding protein 4)
- erbb2 (erb-b2 receptor tyrosine kinase 2)
- erbb3 (erb-b2 receptor tyrosine kinase 3)
- erbb4 (erb-b2 receptor tyrosine kinase 4)
- fas (Fas cell surface death receptor)
- fgfr1 (fibroblast growth factor receptor 1)
- fto (FTO alpha-ketoglutarate dependent dioxygenase)
- fubp1 (far upstream element binding protein 1)
- gc (group-specific component (vitamin D binding protein))
- gch1 (GTP cyclohydrolase 1)
- gdnf (glial cell derived neurotrophic factor)
- gfra1 (GDNF family receptor alpha 1)
- gfra3 (GDNF family receptor alpha 3)
- gpx3 (glutathione peroxidase 3)
- grin1 (glutamate ionotropic receptor NMDA type subunit 1)
- grin2b (glutamate receptor, ionotropic, N-methyl D-aspartate 2B)
- gsk3b (glycogen synthase kinase 3 beta)
- hgf (hepatocyte growth factor)
- hmgb1 (high mobility group box 1)
- hmox1 (heme oxygenase 1)
- hrh3 (histamine receptor H3)
- il10 (interleukin 10)
- il1b (interleukin 1 beta)
- il6 (interleukin 6)
- il6r (interleukin 6 receptor)
- jak1 (Janus kinase 1 (a protein tyrosine kinase))
- jam3 (junctional adhesion molecule 3)
- jun (jun proto-oncogene)
- kars1 (lysyl-tRNA synthetase 1)
- kcnc4 (potassium channel, voltage gated Shaw related subfamily C, member 4)
- kcnj11 (potassium inwardly rectifying channel subfamily J member 11)
- kcnj8 (potassium inwardly rectifying channel subfamily J member 8)
- lamp2 (lysosomal-associated membrane protein 2)
- LOC100488960 (metallothionein)
- LOC100491968 (complement C3)
- LOC100492134 (complement C3)
- LOC100492966 (A.superbus venom factor 1)
- LOC100493121 (myosin-4)
- LOC100494743 (intercellular adhesion molecule 5)
- LOC100494903 (intercellular adhesion molecule 5)
- LOC100495212 (myosin-4-like)
- LOC100497762 (complement C3)
- LOC100497914 (complement C3)
- LOC101734099 (complement C3)
- LOC105946938 (interleukin-1 beta-like)
- LOC108644500 (intercellular adhesion molecule 3)
- LOC108646250 (complement C3)
- lrp1 (LDL receptor related protein 1)
- mag (myelin associated glycoprotein)
- map2 (microtubule associated protein 2)
- mc4r (melanocortin 4 receptor)
- mmp9.2 (matrix metallopeptidase 9 gene 2)
- mpz (myelin protein zero)
- mt3 (metallothionein-like)
- mtor (mechanistic target of rapamycin kinase)
- myh13 (myosin, heavy chain 13, skeletal muscle)
- myh3 (myosin, heavy chain 3, skeletal muscle, embryonic)
- myh7l (myosin, heavy chain 7, cardiac muscle, beta)
- nefh (neurofilament heavy chain)
- nefl (neurofilament light chain)
- nefm (neurofilament medium chain)
- nf1 (neurofibromin 1)
- nfkbia (NFKB inhibitor alpha)
- ngfr (nerve growth factor receptor)
- nlgn2 (neuroligin 2)
- nlgn3 (neuroligin 3)
- nos1ap (nitric oxide synthase 1 adaptor protein)
- npy (neuropeptide Y)
- nrg1 (neuregulin 1)
- nts (neurotensin)
- oprl1 (opiate receptor-like 1)
- oprm1 (opioid receptor, mu 1)
- pcna (proliferating cell nuclear antigen)
- pcsk5 (proprotein convertase subtilisin/kexin type 5)
- pdgfra (platelet derived growth factor receptor alpha)
- pdgfrb (platelet-derived growth factor receptor, beta polypeptide)
- plat (plasminogen activator, tissue)
- pmp22 (peripheral myelin protein 22)
- ppargc1a (PPARG coactivator 1 alpha)
- ptafr (platelet activating factor receptor)
- ptn (pleiotrophin)
- qars1 (glutaminyl-tRNA synthetase 1)
- ran (RAN, member RAS oncogene family)
- ranbp1 (RAN binding protein 1)
- rangap1 (Ran GTPase activating protein 1)
- rchy1 (ring finger and CHY zinc finger domain containing 1)
- rgma (repulsive guidance molecule BMP co-receptor a)
- rgs4 (regulator of G-protein signaling 4)
- rpsa (ribosomal protein SA)
- serpine1 (serpin peptidase inhibitor, clade E (nexin, plasminogen activator inhibitor type 1), member 1)
- serpinf1 (serpin peptidase inhibitor, clade F (alpha-2 antiplasmin, pigment epithelium derived factor), member 1)
- sigmar1 (sigma non-opioid intracellular receptor 1)
- slc17a7 (solute carrier family 17 (vesicular glutamate transporter), member 7)
- slc17a8 (solute carrier family 17 (vesicular glutamate transporter), member 8)
- snw1 (SNW domain containing 1)
- sod1 (superoxide dismutase 1)
- sox2 (SRY-box 2)
- src (SRC proto-oncogene, non-receptor tyrosine kinase)
- timp3 (TIMP metallopeptidase inhibitor 3)
- tnf (tumor necrosis factor)
- tnfrsf1a (TNF receptor superfamily member 1A)
- trpv1 (transient receptor potential cation channel, subfamily V, member 1)
- ttr (transthyretin)
- XB5857568 (provisional ortholog of apolipoprotein A1)

Disease: mononeuropathy
A neuropathy that is characterized by damage to a single nerve, which results in loss of movement, sensation, or other function of that nerve.
Identifier: DOID:1188
Synonyms: mononeuropathies; mononeuropathy multiplex syndrome; mononeuropathy multiplex syndromes
Parent terms: is a peripheral nervous system disease; is a neuropathy
Child terms with annotated genes: mononeuritis (143)
